Organism: Xenopus tropicalis
Source: Gene Ontology annotations
Aspect: molecular function
Evidence codes: IBA biological aspect of ancestor

Genes annotated directly: enables, IBA (5):
enpp6 gde1 gdpd2 gdpd4 gdpd5

GO term: glycerophosphodiester phosphodiesterase activity
Catalysis of the reaction: a glycerophosphodiester + H2O = an alcohol + sn-glycerol 3-phosphate.
Identifier: GO:0008889
Parent terms: is a phosphoric diester hydrolase activity
